Organism: Homo sapiens
Source: Enrichr library Rummagene kinases
Set type: gene sets mined from supplementary tables of open-access papers
Resource: https://rummagene.com/

Genes (120):
- ABRAXAS1 (abraxas 1, BRCA1 A complex subunit)
- ATM (ATM serine/threonine kinase)
- ATR (ATR checkpoint kinase)
- ATRIP (ATR interacting protein)
- BABAM1 (BRISC and BRCA1 A complex member 1)
- BABAM2 (BRISC and BRCA1 A complex member 2)
- BARD1 (BRCA1 associated RING domain 1)
- BLM (BLM RecQ like helicase)
- BRCA1 (BRCA1 DNA repair associated)
- BRCA2 (BRCA2 DNA repair associated)
- BRCC3 (BRCA1/BRCA2-containing complex subunit 3)
- BTRC (beta-transducin repeat containing E3 ubiquitin protein ligase)
- CDC25A (cell division cycle 25A)
- CDC25C (cell division cycle 25C)
- CDT1 (chromatin licensing and DNA replication factor 1)
- CHEK1 (checkpoint kinase 1)
- CHEK2 (checkpoint kinase 2)
- CLSPN (claspin)
- CUL1 (cullin 1)
- CUL4A (cullin 4A)
- DCLRE1B (DNA cross-link repair 1B)
- DCLRE1C (DNA cross-link repair 1C)
- DDB1 (damage specific DNA binding protein 1)
- DNA2 (DNA replication helicase/nuclease 2)
- DTL (denticleless E3 ubiquitin protein ligase adapter)
- EME1 (essential meiotic structure-specific endonuclease 1)
- ERCC1 (ERCC excision repair 1, endonuclease non-catalytic subunit)
- ERCC2 (ERCC excision repair 2, TFIIH core complex helicase subunit)
- ERCC3 (ERCC excision repair 3, TFIIH core complex helicase subunit)
- ERCC4 (ERCC excision repair 4, endonuclease catalytic subunit)
- ERCC5 (ERCC excision repair 5, endonuclease)
- ERCC6 (ERCC excision repair 6, chromatin remodeling factor)
- ERCC8 (ERCC excision repair 8, CSA ubiquitin ligase complex subunit)
- EXO1 (exonuclease 1)
- FANCD2 (FA complementation group D2)
- FANCM (FA complementation group M)
- FBXO31 (F-box protein 31)
- H2AX (H2A.X variant histone)
- HERC2 (HECT and RLD domain containing E3 ubiquitin protein ligase 2)
- HNRNPK (heterogeneous nuclear ribonucleoprotein K)
- HUS1 (HUS1 checkpoint clamp component)
- KAT5 (lysine acetyltransferase 5)
- KAT8 (lysine acetyltransferase 8)
- LIG4 (DNA ligase 4)
- MAPK3 (mitogen-activated protein kinase 3)
- MAPKAPK2 (MAPK activated protein kinase 2)
- MDC1 (mediator of DNA damage checkpoint 1)
- MDM2 (MDM2 proto-oncogene)
- MDM4 (MDM4 regulator of p53)
- MLH1 (mutL homolog 1)
- MRE11 (MRE11 double strand break repair nuclease)
- MSH2 (mutS homolog 2)
- MSH3 (mutS homolog 3)
- MSH6 (mutS homolog 6)
- MTA2 (metastasis associated 1 family member 2)
- MUS81 (MUS81 structure-specific endonuclease subunit)
- NBN (nibrin)
- NHEJ1 (non-homologous end joining factor 1)
- NR4A2 (nuclear receptor subfamily 4 group A member 2)
- NSMCE2 (NSE2 SUMO ligase component of SMC5/6 complex)
- PALB2 (partner and localizer of BRCA2)
- PARP1 (poly(ADP-ribose) polymerase 1)
- PARP2 (poly(ADP-ribose) polymerase 2)
- PAXIP1 (PAX interacting protein 1)
- PCNA (proliferating cell nuclear antigen)
- PIAS1 (protein inhibitor of activated STAT 1)
- PIAS4 (protein inhibitor of activated STAT 4)
- PLK1 (polo like kinase 1)
- PMS2 (PMS1 homolog 2, mismatch repair system component)
- PRKDC (protein kinase, DNA-activated, catalytic subunit)
- RAD1 (RAD1 checkpoint DNA exonuclease)
- RAD17 (RAD17 checkpoint clamp loader component)
- RAD18 (RAD18 E3 ubiquitin protein ligase)
- RAD23B (RAD23 nucleotide excision repair protein B)
- RAD50 (RAD50 double strand break repair protein)
- RAD51 (RAD51 recombinase)
- RAD9A (RAD9 checkpoint clamp component A)
- RBBP8 (RB binding protein 8, endonuclease)
- RBX1 (ring-box 1)
- RMI1 (RecQ mediated genome instability 1)
- RNF168 (ring finger protein 168)
- RNF8 (ring finger protein 8)
- RPA1 (replication protein A1)
- RPA2 (replication protein A2)
- RPA3 (replication protein A3)
- SIRT1 (sirtuin 1)
- SKP1 (S-phase kinase associated protein 1)
- SLX1A (structure-specific endonuclease subunit SLX1A)
- SLX1B (structure-specific endonuclease subunit SLX1B)
- SLX4 (SLX4 structure-specific endonuclease subunit)
- SMARCAL1 (SNF2 related chromatin remodeling annealing helicase 1)
- SMC1A (structural maintenance of chromosomes 1A)
- SMC5 (structural maintenance of chromosomes 5)
- SMC6 (structural maintenance of chromosomes 6)
- SOX4 (SRY-box transcription factor 4)
- TAOK1 (TAO kinase 1)
- TDP1 (tyrosyl-DNA phosphodiesterase 1)
- TDP2 (tyrosyl-DNA phosphodiesterase 2)
- TERF2 (telomeric repeat binding factor 2)
- TIMELESS (timeless circadian regulator)
- TIPIN (TIMELESS interacting protein)
- TOP3A (DNA topoisomerase III alpha)
- TOPBP1 (DNA topoisomerase II binding protein 1)
- TP53BP1 (tumor protein p53 binding protein 1)
- TRIM28 (tripartite motif containing 28)
- TRIP12 (thyroid hormone receptor interactor 12)
- UBE2N (ubiquitin conjugating enzyme E2 N)
- UBE2NL (ubiquitin conjugating enzyme E2 N like (gene/pseudogene))
- UBE2T (ubiquitin conjugating enzyme E2 T)
- UBR5 (ubiquitin protein ligase E3 component n-recognin 5)
- UIMC1 (ubiquitin interaction motif containing 1)
- USP11 (ubiquitin specific peptidase 11)
- WEE1 (WEE1 G2 checkpoint kinase)
- XPA (XPA, DNA damage recognition and repair factor)
- XPC (XPC complex subunit, DNA damage recognition and repair factor)
- XRCC1 (X-ray repair cross complementing 1)
- XRCC4 (X-ray repair cross complementing 4)
- XRCC5 (X-ray repair cross complementing 5)
- XRCC6 (X-ray repair cross complementing 6)
- YWHAE (tyrosine 3-monooxygenase/tryptophan 5-monooxygenase activation protein epsilon)

Set: PMC5384238-srep46101-s5.xls-DDR-Genes DDR1
Study: PMC5384238
